foxo
Homo sapiens, Harmonizome dataset GeneRIF Biological Term Annotations

Set type: biological term
Association: gene-biological term associations from literature-supported statements describing functions of genes
Measurement: association by literature curation

Genes (47):
- MITF (melanocyte inducing transcription factor)
- PDGFRA (platelet derived growth factor receptor alpha)
- CAV1 (caveolin 1)
- APP (amyloid beta precursor protein)
- NGF (nerve growth factor)
- SIRT1 (sirtuin 1)
- AKT2 (AKT serine/threonine kinase 2)
- NAMPT (nicotinamide phosphoribosyltransferase)
- PIN1 (peptidylprolyl cis/trans isomerase, NIMA-interacting 1)
- RPS6KB1 (ribosomal protein S6 kinase B1)
- FOXO1 (forkhead box O1)
- AKT1 (AKT serine/threonine kinase 1)
- FOXO3 (forkhead box O3)
- SP1 (Sp1 transcription factor)
- STK11 (serine/threonine kinase 11)
- XRCC6 (X-ray repair cross complementing 6)
- GADD45A (growth arrest and DNA damage inducible alpha)
- MTOR (mechanistic target of rapamycin kinase)
- MYC (MYC proto-oncogene, bHLH transcription factor)
- CDKN1B (cyclin dependent kinase inhibitor 1B)
- FOXO4 (forkhead box O4)
- CTNNB1 (catenin beta 1)
- DEPP1 (DEPP autophagy regulator 1)
- ABCA6 (ATP binding cassette subfamily A member 6)
- NFKB1 (nuclear factor kappa B subunit 1)
- PDPK1 (3-phosphoinositide dependent protein kinase 1)
- MAX (MYC associated transcriptional regulator X)
- MCL1 (MCL1 apoptosis regulator, BCL2 family member)
- FOXO6 (forkhead box O6)
- NFYC (nuclear transcription factor Y subunit gamma)
- MAPK14 (mitogen-activated protein kinase 14)
- PTPA (protein phosphatase 2 phosphatase activator)
- TRIM63 (tripartite motif containing 63)
- FLT3 (fms related receptor tyrosine kinase 3)
- YWHAQ (tyrosine 3-monooxygenase/tryptophan 5-monooxygenase activation protein theta)
- CNKSR1 (connector enhancer of kinase suppressor of Ras 1)
- TP53 (tumor protein p53)
- PINK1 (PTEN induced kinase 1)
- VDR (vitamin D receptor)
- NFIL3 (nuclear factor, interleukin 3 regulated)
- MDM2 (MDM2 proto-oncogene)
- ALCAM (activated leukocyte cell adhesion molecule)
- YWHAB (tyrosine 3-monooxygenase/tryptophan 5-monooxygenase activation protein beta)
- PIK3CA (phosphatidylinositol-4,5-bisphosphate 3-kinase catalytic subunit alpha)
- USF1 (upstream transcription factor 1)
- DYRK1B (dual specificity tyrosine phosphorylation regulated kinase 1B)
- PTK6 (protein tyrosine kinase 6)
